Set: EPI-1958-1 (KCNJ11)
Species: Homo sapiens
Database: Harmonizome dataset NURSA Protein Complexes
Set type: protein complex
Association: protein-protein complex associations by identification of protein in complex recovered using IP-MS
Measurement: protein complex by immuno-precipitation followed by mass spectrometry

Genes (123):
- ABHD6 (abhydrolase domain containing 6, acylglycerol lipase)
- ACTG1 (actin gamma 1)
- ALYREF (Aly/REF export factor)
- ANAPC1 (anaphase promoting complex subunit 1)
- ANAPC2 (anaphase promoting complex subunit 2)
- ANAPC4 (anaphase promoting complex subunit 4)
- ANAPC5 (anaphase promoting complex subunit 5)
- ANAPC7 (anaphase promoting complex subunit 7)
- ANLN (anillin, actin binding protein)
- ARHGAP29 (Rho GTPase activating protein 29)
- BAG2 (BAG cochaperone 2)
- CASP8AP2 (caspase 8 associated protein 2)
- CCAR2 (cell cycle and apoptosis regulator 2)
- CDC16 (cell division cycle 16)
- CDC23 (cell division cycle 23)
- CDC26 (cell division cycle 26)
- CDC27 (cell division cycle 27)
- CDSN (corneodesmosin)
- CEP170 (centrosomal protein 170)
- COPZ1 (coat protein complex I subunit zeta 1)
- CSTA (cystatin A)
- DDB1 (damage specific DNA binding protein 1)
- DDX39A (DExD-box helicase 39A)
- DDX5 (DEAD-box helicase 5)
- DIDO1 (death inducer-obliterator 1)
- DNAH5 (dynein axonemal heavy chain 5)
- DSG1 (desmoglein 1)
- DSP (desmoplakin)
- EEF1A1 (eukaryotic translation elongation factor 1 alpha 1)
- EEF1E1 (eukaryotic translation elongation factor 1 epsilon 1)
- EIF4A1 (eukaryotic translation initiation factor 4A1)
- ELOC (elongin C)
- EPRS1 (glutamyl-prolyl-tRNA synthetase 1)
- EXOSC10 (exosome component 10)
- EXOSC2 (exosome component 2)
- EXOSC9 (exosome component 9)
- FHL3 (four and a half LIM domains 3)
- FLG2 (filaggrin 2)
- FLNA (filamin A)
- FXR1 (FMR1 autosomal homolog 1)
- GAPDH (glyceraldehyde-3-phosphate dehydrogenase)
- GTF2I (general transcription factor IIi)
- H2AZ2 (H2A.Z variant histone 2)
- HCFC1 (host cell factor C1)
- HDAC1 (histone deacetylase 1)
- HNRNPK (heterogeneous nuclear ribonucleoprotein K)
- HNRNPU (heterogeneous nuclear ribonucleoprotein U)
- HNRNPUL1 (heterogeneous nuclear ribonucleoprotein U like 1)
- HSP90AB1 (heat shock protein 90 alpha family class B member 1)
- HSPA1A (heat shock protein family A (Hsp70) member 1A)
- HSPA5 (heat shock protein family A (Hsp70) member 5)
- HSPA8 (heat shock protein family A (Hsp70) member 8)
- HSPB1 (heat shock protein family B (small) member 1)
- IKZF3 (IKAROS family zinc finger 3)
- IQGAP1 (IQ motif containing GTPase activating protein 1)
- JUP (junction plakoglobin)
- KIF2A (kinesin family member 2A)
- KIF4A (kinesin family member 4A)
- KPNB1 (karyopherin subunit beta 1)
- LARS1 (leucyl-tRNA synthetase 1)
- LMNA (lamin A/C)
- LYZ (lysozyme)
- MAD1L1 (mitotic arrest deficient 1 like 1)
- MAN2A2 (mannosidase alpha class 2A member 2)
- MATR3 (matrin 3)
- METTL3 (methyltransferase 3, N6-adenosine-methyltransferase complex catalytic subunit)
- MKI67 (marker of proliferation Ki-67)
- MORC3 (MORC family CW-type zinc finger 3)
- MSI1 (musashi RNA binding protein 1)
- MYH11 (myosin heavy chain 11)
- MYL6 (myosin light chain 6)
- NDRG1 (N-myc downstream regulated 1)
- NHP2 (NHP2 ribonucleoprotein)
- NPM1 (nucleophosmin 1)
- NUCLEOLIN (nucleolin multifunctional protein)
- NUMA1 (nuclear mitotic apparatus protein 1)
- OR51B6 (olfactory receptor family 51 subfamily B member 6)
- PARP1 (poly(ADP-ribose) polymerase 1)
- PCBP1 (poly(rC) binding protein 1)
- PCMT1 (protein-L-isoaspartate (D-aspartate) O-methyltransferase)
- PCMTD1 (protein-L-isoaspartate (D-aspartate) O-methyltransferase domain containing 1)
- POLD1 (DNA polymerase delta 1, catalytic subunit)
- POLDIP3 (DNA polymerase delta interacting protein 3)
- POLR1F (RNA polymerase I subunit F)
- PRAMEF2 (PRAME family member 2)
- PRDX1 (peroxiredoxin 1)
- PSMC3IP (PSMC3 interacting protein)
- PTBP1 (polypyrimidine tract binding protein 1)
- RBM12B (RNA binding motif protein 12B)
- RCOR1 (REST corepressor 1)
- RFC2 (replication factor C subunit 2)
- RFC3 (replication factor C subunit 3)
- RFC4 (replication factor C subunit 4)
- RFC5 (replication factor C subunit 5)
- RIF1 (replication timing regulatory factor 1)
- RPL11 (ribosomal protein L11)
- RPL12 (ribosomal protein L12)
- RPL22 (ribosomal protein L22)
- RPL7 (ribosomal protein L7)
- RPLP0 (ribosomal protein lateral stalk subunit P0)
- RPLP2 (ribosomal protein lateral stalk subunit P2)
- RPS14 (ribosomal protein S14)
- RPS3 (ribosomal protein S3)
- RPS8 (ribosomal protein S8)
- SF3B6 (splicing factor 3b subunit 6)
- SFPQ (splicing factor proline and glutamine rich)
- SNRPE (small nuclear ribonucleoprotein polypeptide E)
- SNRPG (small nuclear ribonucleoprotein polypeptide G)
- SRP9 (signal recognition particle 9)
- TGM3 (transglutaminase 3)
- TOP2A (DNA topoisomerase II alpha)
- TOP2B (DNA topoisomerase II beta)
- TRIOBP (TRIO and F-actin binding protein)
- TRIP13 (thyroid hormone receptor interactor 13)
- TUBA1C (tubulin alpha 1c)
- TUBB4B (tubulin beta 4B class IVb)
- UBA52 (ubiquitin A-52 residue ribosomal protein fusion product 1)
- UBQLN1 (ubiquilin 1)
- WDR62 (WD repeat domain 62)
- YBX1 (Y-box binding protein 1)
- ZEB1 (zinc finger E-box binding homeobox 1)
- ZMIZ2 (zinc finger MIZ-type containing 2)
- ZSCAN29 (zinc finger and SCAN domain containing 29)
